GO term: leukocyte mediated cytotoxicity
Species: Macaca mulatta
Database: Gene Ontology annotations
Description: The directed killing of a target cell by a leukocyte.
Identifier: GO:0001909
Synonyms: immune cell mediated cell death; immune cell mediated cell killing; immune cell mediated cytotoxicity; leucocyte mediated cytotoxicity
Parent terms: is a cell killing; is a leukocyte mediated immunity
Child terms with annotated genes: antibody-dependent cellular cytotoxicity (3); T cell mediated cytotoxicity (8); natural killer cell mediated cytotoxicity (29); neutrophil mediated cytotoxicity (8)
Aspect: biological process
Evidence codes: IEA electronic annotation

Genes annotated directly (2):
- PRF1 (perforin 1): involved in, IEA
- STXBP2 (syntaxin binding protein 2): involved in, IEA

Further genes annotated to more specific terms (45):
- A0A5F7Z919
- ARG1 (arginase 1)
- AZU1 (azurocidin 1)
- CD2 (CD2 molecule)
- CD226 (CD226 molecule)
- CEBPG (CCAAT enhancer binding protein gamma)
- CORO1A (coronin 1A)
- CTSC (cathepsin C)
- CTSH (cathepsin H)
- DAO (D-amino acid oxidase)
- ELANE (elastase, neutrophil expressed)
- EMP2 (epithelial membrane protein 2)
- F2 (coagulation factor II, thrombin)
- FCGR1A (Fc gamma receptor Ia)
- FCGR2A (Fc gamma receptor IIa)
- FCGR3 (Fc gamma receptor III)
- GRB2 (growth factor receptor bound protein 2)
- GZMB (granzyme B)
- H9H333
- HCST (hematopoietic cell signal transducer)
- KIF5B (kinesin family member 5B)
- KLRK1 (killer cell lectin like receptor K1)
- LOC106998081 (UL-16 binding protein 5)
- LOC694076 (UL16-binding protein 6)
- LOC694135 (UL16-binding protein 3)
- LOC694341 (UL16-binding protein 1)
- LOC694466 (UL16-binding protein 2)
- LOC694600 (UL16-binding protein 2)
- LOC714190 (poliovirus receptor homolog)
- LYST (lysosomal trafficking regulator)
- MPO (myeloperoxidase)
- NECTIN2 (nectin cell adhesion molecule 2)
- NKG7 (natural killer cell granule protein 7)
- NXPE3 (neurexophilin and PC-esterase domain family member 3)
- PCYOX1L (prenylcysteine oxidase 1 like)
- PIK3CB (phosphatidylinositol-4,5-bisphosphate 3-kinase catalytic subunit beta)
- PIK3R1 (phosphoinositide-3-kinase regulatory subunit 1)
- PLEKHM2 (pleckstrin homology and RUN domain containing M2)
- PVR (PVR cell adhesion molecule)
- SNAP23 (synaptosome associated protein 23)
- STX11 (syntaxin 11)
- TREM1 (triggering receptor expressed on myeloid cells 1)
- VAMP7 (vesicle associated membrane protein 7)
- VAMP8 (vesicle associated membrane protein 8)
- VAV1 (vav guanine nucleotide exchange factor 1)
